Gene list: positive regulation of apoptotic process (GO:0043065)
Species: Drosophila melanogaster
Database: FlyEnrichr library GO Biological Process GeneRIF Predicted zscore
Set type: genes predicted for the term from their co-expression with genes already linked to it

Genes (9):
- Lam (Lamin)
- kuz (kuzbanian)
- CycY (Cyclin Y)
- Src42A (Src oncogene at 42A)
- aop (anterior open)
- Vang (Van Gogh)
- Spc105R (Spc105-related)
- Ge-1 (Ge-1)
- sqd (squid)
